# retinol isomerase activity

Organism: Bos taurus
Source: Gene Ontology annotations
Aspect: molecular function
Evidence codes: IBA biological aspect of ancestor; IEA electronic annotation; ISS sequence or structural similarity

Catalysis of the reaction: all-trans-retinol = 11-cis-retinol.

Genes annotated directly (2):
- RPE65 (retinoid isomerohydrolase RPE65): enables, IBA
- DEGS1 (delta 4-desaturase, sphingolipid 1): enables, ISS; IEA

Identifier: GO:0050251
Synonyms: all-trans-retinol 11-cis-trans-isomerase activity; all-trans-retinol isomerase activity
Parent terms: is a cis-trans isomerase activity
